Disease: Ogden syndrome
Species: Rattus norvegicus
Database: Rat Genome Database disease ontology annotations
Description: A syndrome characterized by postnatal growth failure, severely delayed psychomotor development, variable dysmorphic features, and hypotonia and has material basis in X-linked recessive or X-linked dominant mutation in the NAA10 gene on chromosome Xq28.
Identifier: DOID:0050781
Synonyms: N-alpha-acetyltransferase; NATD; N-terminal acetyltransferase deficiency; OGDNS; X-linked malformation and infantile lethality syndrome
Parent terms: is a X-linked monogenic disease; is a syndrome; is a carbohydrate metabolic disorder; is a N Acetyltransferase Deficiency; is a Growth Disorders; is a Multiple Abnormalities; is a Developmental Disabilities; is a Psychomotor Disorders
Evidence codes: ISO sequence orthology

Genes annotated directly (1):
- Naa10 (N(alpha)-acetyltransferase 10, NatA catalytic subunit): ISO from OMIM; ISO from ClinVar PMID:18414213
